Organism: Homo sapiens
Source: Harmonizome dataset GeneRIF Biological Term Annotations
Set type: biological term
Association: gene-biological term associations from literature-supported statements describing functions of genes
Measurement: association by literature curation

Genes (7):
ACTN3 GAD1 NCAM1 NFASC PVALB SCTR TPR

Gene list: basket
